NCI-H2291
Homo sapiens, Harmonizome dataset COSMIC Cell Line Gene CNV Profiles

disease: adenocarcinoma; non-small cell lung cancer (lung primary) (Cell Line Ontology, CLO_0008070)

Set type: cell line
Association: gene-cell line associations by copy number variation of gene across cell lines
Measurement: copy number variation by microarray

Low copy number (13):
- CHRFAM7A (CHRNA7 (exons 5-10) and FAM7A (exons A-E) fusion)
- LINC02249 (long independently transcribed non-coding RNA 2249)
- MIR4529 (microRNA 4529)
- TCF4 (transcription factor 4)
- PSG5 (pregnancy specific beta-1-glycoprotein 5)
- SSX6P (SSX family member 6, pseudogene)
- SPACA5 (sperm acrosome associated 5)
- ZNF630 (zinc finger protein 630)
- PSG6 (pregnancy specific beta-1-glycoprotein 6)
- PSG4 (pregnancy specific beta-1-glycoprotein 4)
- LOC284344 (uncharacterized LOC284344)
- ALG1L2 (ALG1 chitobiosyldiphosphodolichol beta-mannosyltransferase like 2)
- BTNL3 (butyrophilin like 3)
